GO term: meiotic spindle midzone
Species: Drosophila melanogaster
Database: Gene Ontology annotations
Description: The area in the center of the meiotic spindle where the spindle microtubules from opposite poles overlap.
Identifier: GO:1990385
Parent terms: is a spindle midzone; part of meiotic spindle
Aspect: cellular component
Evidence codes: IBA biological aspect of ancestor; IDA direct assay

Genes annotated directly (7):
- aurB (aurora B): located in, IDA PMID:21865602
- aust (australin): located in, IDA PMID:18268101
- borr (borealin-related): located in, IDA PMID:18268101
- Det (Deterin): located in, IDA PMID:21865602
- Grip71 (Grip71): located in, IDA PMID:30087124
- Incenp (Inner centromere protein): is active in, IBA | located in, IDA PMID:21865602
- sub (subito): located in, IDA PMID:30087124
